TG(14:0/16:1(9Z)/18:4(6Z,9Z,12Z,15Z))
Homo sapiens, Harmonizome dataset HMDB Metabolites of Enzymes

Link: http://www.hmdb.ca/metabolites/HMDB42325
Set type: metabolite
Association: protein-metabolite associations by manual literature curation
Measurement: association by literature curation

Genes (34):
MOGAT2, PNPLA3, MOGAT3, CPT1A, PNLIPRP2, DGAT2, PNLIP, DGAT1, APOC3, APOB, LIPF, LIPE, CES1, CPT2, P4HB, LIPA, SLC27A1, APOA1, LPL, PNPLA4, MOGAT1, APOA4, CD36, CEL, PLB1,
CPT1B, MTTP, LIPC, LIPG, APOE, PNLIPRP1, CETP, APOA5, MGLL
